Relations of Homo sapiens MTF2 in curated interaction databases, through Pathway Commons

MTF2 interacts with ADAM30 (IntAct/BioGRID) [PMID 28514442]; AEBP2 (BioGRID) [PMID 24981860]; ARID4B (BioGRID) [PMID 24981860]; ATXN3 (IntAct) [PMID 32814053]; BCL11A (BioGRID) [PMID 24981860]; BIN1 (IntAct) [PMID 31413325]; BPTF (BioGRID) [PMID 24981860]; BRMS1L (BioGRID) [PMID 24981860]; C17orf49 (BioGRID) [PMID 24981860]; CDC5L (IntAct) [PMID 31413325]; CDK2AP1 (BioGRID) [PMID 24981860]; CDKN2D (IntAct/BioGRID) [PMID 32296183]; CENPA (BioGRID) [PMID 34079125]; CHD3 (BioGRID) [PMID 24981860]; CHD4 (BioGRID) [PMID 24981860]; CREB1 (IntAct/BioGRID) [PMID 20211142]; DDIT4 (IntAct) [PMID 32814053]; DISC1 (IntAct) [PMID 31413325]; DMWD (IntAct) [PMID 32814053]; EED (IntAct/BioGRID) [PMID 24981860, 26496610, 27705803]; ELAVL1 (BioGRID) [PMID 19322201]; EPOP (IntAct/BioGRID) [PMID 24981860, 27705803]; EZH1 (IntAct/BioGRID) [PMID 24981860, 27705803, 33961781]; EZH2 (IntAct/BioGRID) [PMID 20123894, 24457600, 24981860, 27634302, 27705803, 30779601 and 3 more]; FMR1 (IntAct) [PMID 31413325].
MTF2 interacts with GATAD1 (BioGRID) [PMID 24981860]; GATAD2A (BioGRID) [PMID 24981860]; GATAD2B (BioGRID) [PMID 24981860]; GFAP (IntAct) [PMID 32814053]; GLE1 (IntAct) [PMID 32814053]; GPRASP1 (HPRD) [PMID 16169070]; GSK3B (IntAct/BioGRID) [PMID 21900206]; H2BC10 (BioGRID) [PMID 34079125]; H2BC21 (BioGRID) [PMID 35271311]; H2BC4 (BioGRID) [PMID 34079125]; H2BC6 (BioGRID) [PMID 34079125]; H2BC7 (BioGRID) [PMID 34079125]; H2BC8 (BioGRID) [PMID 34079125]; H3C1 (IntAct/BioGRID) [PMID 28869966, 36089195]; H3C10 (IntAct/BioGRID) [PMID 28869966, 36089195]; H3C11 (IntAct/BioGRID) [PMID 28869966, 36089195]; H3C12 (IntAct/BioGRID) [PMID 28869966, 36089195]; H3C2 (IntAct/BioGRID) [PMID 28869966, 36089195]; H3C3 (IntAct/BioGRID) [PMID 28869966, 36089195]; H3C4 (IntAct/BioGRID) [PMID 28869966, 36089195]; H3C6 (IntAct/BioGRID) [PMID 28869966, 36089195]; H3C7 (IntAct/BioGRID) [PMID 28869966, 36089195]; H3C8 (IntAct/BioGRID) [PMID 28869966, 36089195]; H4C1 (BioGRID) [PMID 30804502]; H4C11 (BioGRID) [PMID 30804502].
MTF2 interacts with H4C12 (BioGRID) [PMID 30804502]; H4C13 (BioGRID) [PMID 30804502]; H4C14 (BioGRID) [PMID 30804502]; H4C15 (BioGRID) [PMID 30804502]; H4C16 (BioGRID) [PMID 30804502]; H4C2 (BioGRID) [PMID 30804502]; H4C3 (BioGRID) [PMID 30804502]; H4C4 (BioGRID) [PMID 30804502]; H4C5 (BioGRID) [PMID 30804502]; H4C6 (BioGRID) [PMID 30804502]; H4C8 (BioGRID) [PMID 30804502]; H4C9 (BioGRID) [PMID 30804502]; HDAC2 (BioGRID) [PMID 24981860]; HJURP (BioGRID) [PMID 24981860]; HMGA1 (BioGRID) [PMID 35271311]; HMGN5 (BioGRID) [PMID 35271311]; HMGXB4 (BioGRID) [PMID 24981860]; HNF1A (BIND) [PMID 14988562]; HNF4A (BIND) [PMID 14988562]; JAK3 (IntAct/BioGRID) [PMID 26496610]; JARID2 (IntAct/BioGRID) [PMID 20123894, 24981860, 27705803]; JPH3 (IntAct) [PMID 32814053]; KDM1A (IntAct/BioGRID) [PMID 23455924]; KIF2A (IntAct/BioGRID) [PMID 26496610]; LCOR (IntAct/BioGRID) [PMID 24981860, 27705803].
MTF2 interacts with LIN37 (BioGRID) [PMID 24981860]; LIN9 (BioGRID) [PMID 24981860]; MAX (BIND) [PMID 12808131]; MBD2 (BioGRID) [PMID 24981860]; MBD3 (BioGRID) [PMID 24981860]; MTA1 (BioGRID) [PMID 24981860]; MTA2 (BioGRID) [PMID 24981860]; MTA3 (BioGRID) [PMID 24981860]; MYBL2 (BioGRID) [PMID 24981860]; MYC (BIND) [PMID 12808131]; NUCKS1 (BioGRID) [PMID 35271311]; NUMA1 (BioGRID) [PMID 35271311]; PARP1 (BioGRID) [PMID 34079125]; PHF1 (BioGRID) [PMID 24981860]; PHF19 (BioGRID) [PMID 24981860]; PIK3R3 (IntAct/BioGRID) [PMID 25814554]; PRKD2 (BIND/IntAct/BioGRID) [PMID 15231748]; PRKN (IntAct/BioGRID) [PMID 32814053, 35256949]; PRMT6 (IntAct/BioGRID) [PMID 23455924]; PWWP2A (BioGRID) [PMID 24981860]; RBBP4 (IntAct/BioGRID) [PMID 24981860, 27705803, 33961781]; RBBP7 (IntAct/BioGRID) [PMID 24981860, 26186194, 27705803, 28514442, 33961781]; RIN3 (IntAct) [PMID 31413325]; RMDN1 (BioGRID) [PMID 24981860]; SAP130 (BioGRID) [PMID 24981860].
MTF2 interacts with SAP30 (BioGRID) [PMID 24981860]; SHPRH (BioGRID) [PMID 24981860]; SIN3A (BioGRID) [PMID 24981860]; SKIDA1 (BioGRID) [PMID 33961781]; SMAD3 (BIND/IntAct/BioGRID/HPRD) [PMID 15231748]; SMARCA1 (BioGRID) [PMID 24981860]; SMARCA5 (BioGRID) [PMID 24981860]; SNCA (IntAct) [PMID 32814053]; SPDL1 (IntAct/BioGRID) [PMID 27705803]; SPRED1 (IntAct) [PMID 32814053]; SUDS3 (BioGRID) [PMID 24981860]; SUV39H1 (IntAct/BioGRID) [PMID 23455924]; SUV39H2 (IntAct/BioGRID) [PMID 23455924]; SUZ12 (IntAct/BioGRID) [PMID 20123894, 24457600, 24981860, 27705803, 28514442, 33961781]; TAF1 (BIND) [PMID 12808131]; TARDBP (IntAct) [PMID 32814053]; TBX5 (BioGRID) [PMID 35182466]; TGDS (IntAct/BioGRID) [PMID 28514442, 33961781]; TMED9 (IntAct/BioGRID) [PMID 21988832]; VOPP1 (IntAct) [PMID 16169070]; ZBTB2 (BioGRID) [PMID 33301849]; ZNF330 (BioGRID) [PMID 34079125]; ZNF512B (BioGRID) [PMID 24981860]; ZRANB1 (BioGRID) [PMID 35944360].
MTF2 is in a complex with EED (IntAct) [PMID 14681455, 33514705, 35800061]; EPOP (IntAct) [PMID 14681455, 33514705, 35800061]; EZH1 (IntAct) [PMID 14681455, 33514705, 35800061]; EZH2 (IntAct) [PMID 14681455, 33514705, 35800061]; LCOR (IntAct) [PMID 14681455, 33514705, 35800061]; RBBP4 (IntAct) [PMID 14681455, 33514705, 35800061]; RBBP7 (IntAct) [PMID 14681455, 33514705, 35800061]; SUZ12 (IntAct) [PMID 14681455, 33514705, 35800061].